GRK4
Homo sapiens, Harmonizome dataset Pathway Commons Protein-Protein Interactions

G protein-coupled receptor kinase 4. This gene encodes a member of the guanine nucleotide-binding protein (G protein)-coupled receptor kinase subfamily of the Ser/Thr protein kinase family. The protein phosphorylates the activated forms of G protein-coupled receptors thus initiating its deactivation. This gene has been linked to both genetic and acquired hypertension. Several transcript variants encoding different isoforms have been found for this gene. [provided by RefSeq, Nov 2013] (NCBI Entrez Gene Database, 2868)

Link: http://www.ncbi.nlm.nih.gov/gene/2868
Set type: interacting protein
Association: protein-protein associations from low-throughput or high-throughput protein-protein interaction data
Measurement: association by data aggregation

Genes (79):
- SSTR5 (somatostatin receptor 5)
- MYC (MYC proto-oncogene, bHLH transcription factor)
- GNG7 (G protein subunit gamma 7)
- GNG8 (G protein subunit gamma 8)
- DRD4 (dopamine receptor D4)
- GRM6 (glutamate metabotropic receptor 6)
- SSTR2 (somatostatin receptor 2)
- GRM3 (glutamate metabotropic receptor 3)
- GNGT1 (G protein subunit gamma transducin 1)
- GRM2 (glutamate metabotropic receptor 2)
- FSHR (follicle stimulating hormone receptor)
- CHRM1 (cholinergic receptor muscarinic 1)
- SSTR1 (somatostatin receptor 1)
- GNRHR (gonadotropin releasing hormone receptor)
- GNB1 (G protein subunit beta 1)
- OPRK1 (opioid receptor kappa 1)
- HSP90AA1 (heat shock protein 90 alpha family class A member 1)
- OPRM1 (opioid receptor mu 1)
- GNAI1 (G protein subunit alpha i1)
- UBC (ubiquitin C)
- SSTR3 (somatostatin receptor 3)
- GNAI3 (G protein subunit alpha i3)
- BDKRB1 (bradykinin receptor B1)
- GRM5 (glutamate metabotropic receptor 5)
- BDKRB2 (bradykinin receptor B2)
- GNA14 (G protein subunit alpha 14)
- ADRB3 (adrenoceptor beta 3)
- ADORA3 (adenosine A3 receptor)
- ADRA2B (adrenoceptor alpha 2B)
- OPRD1 (opioid receptor delta 1)
- DRD2 (dopamine receptor D2)
- GNAL (G protein subunit alpha L)
- ADRB2 (adrenoceptor beta 2)
- GRM4 (glutamate metabotropic receptor 4)
- OPRL1 (opioid related nociceptin receptor 1)
- ADORA1 (adenosine A1 receptor)
- NEDD4 (NEDD4 E3 ubiquitin protein ligase)
- HTR1D (5-hydroxytryptamine receptor 1D)
- CHRM5 (cholinergic receptor muscarinic 5)
- GNG10 (G protein subunit gamma 10)
- HTR4 (5-hydroxytryptamine receptor 4)
- IKBKG (inhibitor of nuclear factor kappa B kinase regulatory subunit gamma)
- ADRA2C (adrenoceptor alpha 2C)
- GRM7 (glutamate metabotropic receptor 7)
- HTR1E (5-hydroxytryptamine receptor 1E)
- GNAQ (G protein subunit alpha q)
- HTR6 (5-hydroxytryptamine receptor 6)
- HTR7 (5-hydroxytryptamine receptor 7)
- GNG5 (G protein subunit gamma 5)
- GNA15 (G protein subunit alpha 15)
- GNGT2 (G protein subunit gamma transducin 2)
- GNA11 (G protein subunit alpha 11)
- GNG3 (G protein subunit gamma 3)
- GNG13 (G protein subunit gamma 13)
- GRM8 (glutamate metabotropic receptor 8)
- CALM1 (calmodulin 1)
- GNG4 (G protein subunit gamma 4)
- GNAI2 (G protein subunit alpha i2)
- HTR1B (5-hydroxytryptamine receptor 1B)
- TAF1 (TATA-box binding protein associated factor 1)
- HSP90AB1 (heat shock protein 90 alpha family class B member 1)
- GNAO1 (G protein subunit alpha o1)
- HNF4A (hepatocyte nuclear factor 4 alpha)
- HRH2 (histamine receptor H2)
- HTR5A (5-hydroxytryptamine receptor 5A)
- GNG12 (G protein subunit gamma 12)
- CHRM2 (cholinergic receptor muscarinic 2)
- E2F1 (E2F transcription factor 1)
- CHRM4 (cholinergic receptor muscarinic 4)
- MAX (MYC associated transcriptional regulator X)
- CHRM3 (cholinergic receptor muscarinic 3)
- GNG2 (G protein subunit gamma 2)
- GNB4 (G protein subunit beta 4)
- ADRB1 (adrenoceptor beta 1)
- GNB2 (G protein subunit beta 2)
- SSTR4 (somatostatin receptor 4)
- HTR1F (5-hydroxytryptamine receptor 1F)
- HTR1A (5-hydroxytryptamine receptor 1A)
- GRM1 (glutamate metabotropic receptor 1)
